# Erythroid Progenitors 7 Paul Et Al. 2015

Organism: Homo sapiens
Source: Enrichr library MAGNET 2023
Set type: genes differentially expressed in disease samples or models against controls
Resource: https://magnet-winterlab.herokuapp.com/

Genes (120):
TP53, MYB, SPECC1L, CD274, SHANK3, HK1, CHD2, GRB2, PAIP1, TIMP2, DAB2IP, MUC13, VPS53, NFIX, SOX4, SSH3, ZBTB20, USP9X, TFDP2, SQSTM1, GGT5, CCDC163, GBP2, ARRB1, WDR73,
CHD8, GAS5, NANOS3, INF2, KLHL36, AFAP1L1, KDM5B, HEG1, IL17RA, TCP11L2, PRP4K, GNA14, SIGIRR, TNS1, STK38, STXBP1, IQGAP2, PTPN14, SETD2, SIPA1L1, ZBTB4, HDAC7, MIER1, RIGI, SENP6,
NRP2, FBXL20, SH3BP5, USE1, RCOR2, CHD6, SAMSN1, RNF125, FLNA, RBM5, ASPH, RTP4, CLEC4D, TSPAN32, ATF7IP, TBL1XR1, IFIH1, SRCAP, MAP1LC3B, SNX30, OSBPL1A, PDRG1, EFNB1, CSNK1A1, PAPOLA,
GNA15, ACADL, MAST4, TXNIP, RNF216, SLC22A3, ARAP3, ABCG1, SORD, P2RX7, CPSF2, TOP2B, NDRG1, HYAL1, LRP4, NR0B2, SMYD3, ARHGEF2, RAB11FIP1, PTP4A2, TPRG1L, NFE2, DNAJC6, RGL1, P2RY1,
PRODH, AP1M1, CASP6, PLXNC1, TBC1D16, CREBBP, LPIN2, MFSD2B, OPTN, CBR1, MGAT5, AQP9, DENND3, SBK1, KHK, PTPRA, SOX13, CCNG2, FOXP1, RREB1
